Set: Childhood Alveolar Rhabdomyosarcoma
Species: Homo sapiens
Database: Harmonizome dataset DisGeNET Gene-Disease Associations
Link: https://www.disgenet.org/browser/0/1/0/C0279613
Set type: disease
Association: gene-disease associations curated from genetic association studies
Measurement: genetic association by data aggregation from genome-wide association and other genetic association studies

Genes (55):
ABCB1, AKT1, ALK, CCND1, CCNE2, CD34, CDKN1C, CHD4, E2F1, EGFR, ERBB2, ERBB3, EWSR1, FGFR1, FGFR4, FOXF1, FOXF2, FOXO1, FRZB, HEATR3, IGF1R, INSM1, KIDINS220, MDM2, MET,
MGMT, MYCN, MYF5, MYF6, MYOD1, MYOG, NCAM1, NCOA1, NCOA2, NR0B1, OLIG2, PAX3, PAX7, PDGFRA, PLK1, PRKCI, RAC1, RASSF4, RB1, RHD, SGPL1, SMARCB1, SMUG1, SNAI1, TAFAZZIN,
TBC1D9, TFAP2B, TP53, XAGE1A, XAGE1B
